Organism: Xenopus laevis
Source: Alliance of Genome Resources disease annotations
Evidence codes: IEA electronic annotation

Associated genes (1):
- nmnat1.L (nicotinamide nucleotide adenylyltransferase 1 L homeolog): implicated via orthology, IEA based on NMNAT1 (Hsa)

Disease: spondyloepiphyseal dysplasia, sensorineural hearing loss, intellectual developmental disorder, and Leber congenital amaurosis
A syndrome characterized by early-onset retinal degeneration, sensorineural hearing loss, short stature, vertebral anomalies, epiphyseal dysplasia, and motor and intellectual delay that has material basis in homozygous or compound heterozygous mutation in NMNAT1 on chromosome 1p36.22.
Identifier: DOID:0112290
Synonyms: SHILCA; SHILCA Syndrome; SPONDYLOEPIPHYSEAL DYSPLASIA, SENSORINEURAL HEARING LOSS, IMPAIRED INTELLECTUAL DEVELOPMENT, AND LEBER CONGENITAL AMAUROSIS
Parent terms: is a autosomal recessive disease; is a spondyloepiphyseal dysplasia; is a sensorineural hearing loss; is a intellectual disability; is a Leber congenital amaurosis; is a syndrome
